Factor: KDM5C (lysine demethylase 5C) (part 3 of 3)
Species: Homo sapiens
Database: GTRD 20.06
Method: at least one ChIP-seq meta-cluster of the factor in the promoter, -1000 to +100 bp from the transcription start site

Bound genes, continued:
ENSG00000277108, KDM4C, SLC37A3, HEBP2, AURKB, PPP1R14B, ZNF23, CERT1, TRIM55, CCDC51, PDCD2L, TIMM50, AC015712.1, TCF3, AL390860.1, APEH, KLRG1, RIOK2, PSMB8-AS1, ARHGAP26, STX3, CPAMD8, GCAWKR, STING1, ZNF20,
ENSG00000226472, CFAP298-TCP10L, TMEM9, H6PD, H3-3B, RBBP7, LCLAT1, WDR48, TRIQK, CSTF2T, CWC25, RBM18, LINC00933, DICER1-AS1, PCGF6, TPRN, RNPC3-DT, TEF, CLPTM1L, RMDN2, RNF157, UNC93B1, RHBDD2, NAA80, RPS6KB2,
SEPTIN7P2, TOR4A, LIMA1, NUF2, CSRNP2, UQCC1, ALDOA, MSANTD3, ABCA5, RPS15AP22, PTEN, ANP32B, PGGHG, FAM187A, TMEM167B-DT, NCR3LG1, GABBR2, LTBP3, AC084082.1, ENSG00000253125, MYL5, AC083880.1, CENPH, SRRT, GABPA,
CIZ1, MTMR9LP, POR, RRAGC-DT, NCAPG, COX18, C10orf71, GNL1, FAM110A, RDM1, PPP1R7, HDAC2, CRYL1, POLR1B, LOC105370047, MRTO4, GAREM2, ENSG00000262810, ENSG00000226553, PRELID3B, DNAJB5, RPP40, ENSG00000258017, TMEM167B, NRSN2,
ZSCAN21, MAPK8, ATP2A2, KIF16B, TGIF1, TTI1, GGA1, GPR176, LIN7C, RRP1, SMARCD3, LINC00327, CEP57L1, ZPLD1, IFNAR2, TMEM258, SPCS2, NXT1, ENSG00000278144, CNTNAP5-DT, BRSK2, ANKRD11, SPHK1, TMEM170B, AC245088.2,
ANKRD39, ZNF428, LINC02980, DST, DNAJB14, CCZ1B, GPR155, AC026691.1, EPAS1, EIF5B, CARMIL3, IMPA2, UBAP2, LRAT, NPW, F12, DLGAP4, CENPS-CORT, TFEC, ZNF438, LRRCC1, AC018926.2, HYLS1, HPCA, BCL7C,
RNU6-8, RGCC, SNHG21, NRBF2, KCTD1, MYH10, SNORD28, BLVRB, CETN3-AS1, EIF5, GATA5, FMC1, NUDT18, VASP, AC007950.2, LSAMP, RPL15, ARMC6, PCSK7, LTV1, ENSG00000174840, TMEM175, TTC14, SMAD3, ETV3,
SDR39U1, DHDH, ENSG00000188086, RAD54B, NPEPPS, POMGNT1, PMS2, FANCG, MAP7-AS1, ENSG00000253582, RPL27A, GPBP1L1, ERCC5, CISD1, OPA1, ZNF613, SGPL1, CAPN1, ENSG00000256950, ENSG00000260007, SLFN13, GSTM4, EPM2AIP1, YIF1A, MRPS30,
KLHL32, PDE2A, FAM227B, TMEM161A, TUT1, FBXO5, CLCN6, RMI2, CBLL1-AS1, TBCA, DCAF17, CAPZA2, Y_RNA, ENSG00000140650, CHCHD3, EP400, ENSG00000259826, H2AZ2-DT, ZNF43, ERBB3, ACADS, FAM149A, MED13L, SDHAF1, MEGF11,
ANG, NUCB1, ZNF354A, HYAL2, RAB11FIP3, LIMS1, PANK1-AS1, F11R, SOCS1, BMS1, CTHRC1, ZNF567, RPS20, TXN2, SHISA7, TRAF4, HINT1, PIK3IP1, ENSG00000282527, ZC3H12D, FIBCD1, TRIM33, ZNF557, MDGA1, SLC39A8,
KPNA5, PPIL1, FRMD8, SERTAD1, MTF2, CNOT11, ENSG00000260274, ZDHHC8, GNAZ, ENSG00000225975, NCBP2, DERL3, RNU7-79P, MYPN, IL10RB, OAF, DCLRE1B, PARVB, RTF1, AC126175.2, MMACHC, DOLPP1, PLCD3, AC093677.2, POLDIP3,
SRCAP, ENSG00000275646, HSPB6, ADD2, ARMCX5, ENSG00000215006, LMNA, WASL-DT, SLC25A10, BROX, MIR4458HG, ZNF543, CUEDC1, FOXA1, TOB2, GALNT7, PPIF, FLVCR1-DT, DYRK1A, ABHD14A-ACY1, SFSWAP, COL16A1, MIR3180-5, RAB3GAP2, HDHD5-AS1,
TFAP2A, LINC02321, PLCG1, AGAP3, ZNF570, TLL1, RAB7A, RAB11FIP5, LRP6, TOMM70, ZNF488, PCK2, GNE, S100A11, TNK2, SNF8, ENSG00000280138, L3MBTL1, ENSG00000270024, ATRN, HDAC4, NICN1, ENSG00000243024, ENSG00000274269, SPPL3,
EDEM2, CYTH1, METRN, SMG9, TEX264, PPM1N, PTPMT1, MIR3142HG, SRSF5, LINC01635, MAP3K1, PIP4K2B, ITFG2, ADGRB2, ENSG00000258384, L3HYPDH, ENSG00000235084, TEX19, PTPN2, RPL31, ABHD13, MID1IP1, ARNT2-DT, STKLD1, AC011498.1,
NUP205, LINC00667, HSPA5-DT, ARRDC2, GPATCH1, KIFC1, FOSB, KCNQ4, CCNT1, TIMM22, RALGPS1, ENSG00000259843, ZNF767P, ZNF566-AS1, TXNL4A, NUCKS1, USP4, MLH3, GS1-24F4.2, GRIN1, TM7SF3, COX14, ZNF395, LINC00857, TSPO,
PDIA5, USP14, ZBED3, AL049780.2, RSAD2, PTRHD1, MDH1B, MTCH1, PHF1, NDUFB7, ENSG00000235910, GART, SNTA1, INTS6-AS1, SNORA3A, DAP, POMK, PTP4A2, RALYL, CDKN2D, CCDC13-AS1, MIER2, RBM14, RAB26, OTOP2,
GSR, LOXL3, ACCS, NXN, NAA25, MANBA, FRG1CP, GOLGA3, RCN1, ELOA-AS1, UBQLN1-AS1, AL139412.1, PSD, GIPR, FBXL5, ENSG00000249572, ANKRD65, ENSG00000184220, IL15RA, ENSG00000278045, NRARP, CISH, TWSG1, MYL6B, LINC00921,
POLR2M, SNAI1, CD46P1, AC105020.6, GPR199P, PCCB, PHACTR4, ITSN2, HAS3, RNF182, ZNF219, TNFRSF10A-DT, CMTR2, E2F5, PCDH9, AC007922.1, MEF2D, IL4R, LOC124904613, TXNRD1, GBX2-AS1, AC092720.1, AC006213.2, SLC12A9-AS1, WDR1,
TRAM2, USP35, ENSG00000261514, ESF1, POLM, SIKE1, SSBP2, TMEM43, ABCC4, ACTN2, AGPS, EFCAB13, CIPC, VPS36, ANAPC13, ENSG00000278077, KAT5, AC087362.2, GPATCH11, DCLRE1A, NFKB1, IFI16, ZNF19, NRIP3-DT, LACTB2-AS1,
DGAT2, WDR36, ENSG00000231304, NXPE3, ARHGAP28, ANKRD28, CCNDBP1, TBC1D17, ATF5, SH3PXD2B, AC006449.6, LIAT1, SLC8B1, AC087190.2, TMSB15A, DSCC1, SPATA24, SCAND3, HYPK, TRIDDENT, TOE1, ENSG00000243243, ZNF692-DT, CALM2, ELFN1-AS1,
WT1-AS, USP46, ANXA6, RPS29, BMP8A, TMBIM6, CGB7, MYPOP, ZSCAN32, RNU2-63P, PRORP, ZNF555, FZD4-DT, GTSE1-DT, TRIM27, PHYH, RMND5B, TTC12, EPS15L1, ARL4A, RBKS, CAST, INTS4, CIITA, PLPPR2,
ARL6, VTA1, ZNF669, VPS13A-AS1, SNRPB2, STAT5B, MLX, RANBP2, AC012456.2, AC002470.1, ENSG00000260475, STXBP2, SURF1, USP10, TMEM223, BCAR1, HRAS, ENSG00000277830, EEFSEC, ADA, EML6, LOC105377203, PRKAA2, TNPO2, TTC19,
TFB1M, VBP1, TSNAX-DISC1, PGCKA1, VEZF1, AIF1L, PDCL3, SLC7A8, RAD50, NR1H3, THUMPD2, MICU3, PSMG2, POLR3D, LINC00665, AL031710.2, HNRNPH1, TMEM116, TTLL9, LOC105371083, MRPL53, DEFA11P, SSR4, UBXN8, ATXN7L1,
MYBL2, APLP1, PRORSD1P, CIDECP1, TRAM2-AS1, FMC1-LUC7L2, ABCG2, SLC25A6, ENSG00000283580, MIR4757, AIMP2, ZNF619, AC025287.2, FANK1, CELF4, CLTB, RN7SL688P, SAC3D1, OBSCN-AS1, TNKS, GPR37, SET, SF3A2, PSMC2, HIVEP2,
RBM3, DNAAF5, ENSG00000283023, PHRF1, NEMF, ZSCAN29, ZFAS1, ASS1, LRBA, LGALS8, EID1, MON2, PPM1F, AL034428.1, LYRM2, OPRL1, CELSR2, AL136172.1, ENSG00000230185, ATP6V0E1, AC005779.2, PLAA, ENSG00000197182, GATD1, MRPL17,
SPRY1, TRAPPC1, SKA3, AC004803.1, TUT7, BORCS7, CNTROB, AKT2, SP4, CCDC162P, NUFIP2, ZYX, CUX1, ALDH4A1, TRIM39, SRRM2, EBF4, PROSER2-AS1, NR2F2, ZBTB14, STX10, LRRC8B, AGK, ZSWIM7, PRDX6,
AL109945.1, AC090115.1, FAM78B, AP000692.2, PHF8, CHEK1, DOCK7, SEC1P, ENSG00000224167, AC108002.1, TCP11L1, STRA6, TIGD2, TIMM8A, TRPT1, CFDP1, ATP7A, GGACT, SLC28A2-AS1, STPG2, PRPSAP1, MTG2, DCTN5, ACAP1, CSTF2,
FBXL3, NOLC1, NIPA2, ADCK5, EPM2A-DT, AGBL5, STMN1, KIF2C, ZNF76, AK7, BCKDHA, MGST3, TRMT1, RARS2, C2CD4C, RFX1, ENSG00000278050, KIF23-AS1, PPIH, ZNF598, CREB1, CCND3, CCNJ, PPP1R3F, OTUD4,
TCP11L2, AC090826.2, SEH1L, ARID1A, CDCA4, KIF22, ERO1B, HEXIM2, CASP8, ENSG00000276179, ENSG00000267191, CCDC127, ENSG00000258728, ZNF365, ZNF174, UBE2B, MLNR, SLC36A1, YWHAQ, LOC100133252, PCBP1-AS1, GNB1L, CADM4, ATP6V1A, AC092171.4,
ACVR1B, AGPAT5, PIERCE1, MIR3659HG, ENSG00000260874, GPRC5A, ELF2, NUP43, CEP85L, ACSL1, ENSG00000279708, C12orf76, BUD13, LAMP1, TIFA, MIR142HG, ANKLE1, SRSF7, PDPR2P, PIGF, SPNS3, GNG4, LOC124906209, LIMD2, RPUSD3,
MRPL2, CDC40, EVA1A, GALNT14, RNF215, ENSG00000259755, SRPK2, PRELID1, ZHX1-C8orf76, NUP210, DNPH1, PDIA4, CCDC148, DFFB, LINC01275, ATR, SLC1A5, EFCAB6, KICS2, SLC36A4, ENSG00000206828, DDX11, PITX1, TRMT10C, EHMT1,
RTL10, MESTIT1, PDE5A, ADGRL1-AS1, NBPF1, UBXN10-AS1, SEPTIN8, ENSG00000266933, PHLDA2, TTC39C-AS1, RBM24, IFT140, KDM2B, DCLRE1C, NOC3L, ADI1, CDCA7, ATP2B1, SCAMP1-AS1, ZC3HAV1, RXRA, NUP88, ITPKA, ARVCF, LINC02710,
ZNF496, ZP1, ENSG00000228624, ELF4, LY6S-AS1, AC027088.1, NPC2, AC092944.1, GUSB, MTHFD2, LOC107985532, CAMTA2, CFAP43, STARD8, CDHR2, MIR4530, NOD1, SH3BP4, INO80B, SP1, PBX3, MYEF2, GRK4, CBFB, ENSG00000227671,
BTNL9, YEATS4, AC016773.1, C1orf50, KPNA3, TAMALIN, ACSS1, PTPRG, B4GALT2, RBM12B, DYNLT2B, COX19, MCUB, CD55, AC007938.3, LSM2, ANKRD12, XYLB, PWP1, SZRD1, NR2C2, CEP350, SLC30A5, YAE1, PTCD1,
RPS12, SCRN2, MIA3, CDYL2, ZNF446, TRA2A, NORAD, PDZD9, KPNB1, GIT1, RNU4-1, DHX16, ENSG00000260148, SIRT3, MACIR, ASXL1, CRABP2, ZBTB18, ENSG00000119812, HK1, PRAF2, ENSG00000230820, ACAT1, VGLL4, RNF6,
RALY, ENSG00000237276, GALNT5, ST3GAL2, ENSG00000256632, WDR31, NEAT1, TOR3A, CAPN12, AKR1A1, SLC2A1, VDAC3, BPGM, RNF130, UBE2N, NDUFAF1, LRIG2-DT, SMARCE1, ENSG00000231856, ARHGAP4, AP5Z1, SLC25A5, NEIL3, UFSP1, ZHX2,
GTF2H5, KTN1, ZMIZ2, RNASE4, MPDU1-AS1, PODXL2, DNAH3, KIF23, TAFAZZIN, GALNT13, DNAJC27-AS1, RANBP9, ESAM-AS1, OSGIN2, ENSG00000278966, AL049796.1, SNX25, UBQLN1, CTSA, MSL2, SNX5, EWSAT1, RPL10A, KDM7A, DNAH2,
LRRC34, LBR, DEAF1, IQGAP2, Z94721.1, ZFYVE28, SLC16A6, TMEM168, DDX39A, AIDA, NETO2, SSC4D, ROCK1P1, GPR180, MPND, ENSG00000263809, AP2B1, TUBA1A, FOXD1, AP1M2, KREMEN2, SLC46A3, NEUROG2-AS1, ENSG00000234863, PSMD9,
RAP1B, VAV2, RN7SKP192, ENSG00000255326, INF2, ANKRD26, MPDU1, RAB8A, TPD52L1, FBH1, CPD, AADAT, LY75-CD302, AC093484.2, CYC1, ENSG00000280426, CCDC15, MBD5, CENATAC, PRELID3BP5, CHMP1A, SYBU, ENSG00000264000, CFAP58-DT, ENSG00000253569,
TUBB3, TAB2, ZNF45, PPFIA1, AC068205.2, SP2, ACTR5, WASHC2FP, GTF2A1-AS1, ICE1, TMEM97, IDUA, NAA30, SRBD1, LRR1, ENSG00000206549, RPL12, IDI1, CBX3P2, APLP2, HNRNPR, AC010327.5, AC068205.1, IL13RA1, FOXP4,
CDC16, SETD1A, DCAF12, TNRC6B, DRAP1, NEIL1, CACUL1, DCTPP1, ENSG00000272980, VILL, HLA-F-AS1, OCA2, STOM, MTHFD1, ENSG00000235083, ENSG00000227513, L3MBTL3, POLR3GL, CHCHD5, ZNF200, SLC17A5, METTL18, KRR1, ARHGAP21, ENSG00000280186,
RAPGEFL1, HILPDA, BEND6, ENSG00000272647, EMP3, RING1, TTL, ITGB1, TMEM69, ENSG00000234775, ENSG00000253618, TSEN54, CNTN2, Vault-3, SUGT1P3, TMC8, GRAMD1B, KIAA0825, LRRC37A6P, PRPF38B, WWC2, ENSG00000255139, SYDE2, XPO4, PIM3,
ENSG00000270876, NDUFAF4, PTBP3, ENSG00000214347, AL449266.1, NT5C, FAM241B, ENSG00000236208, EPHB2, FCGRT, LDAH, ERLIN1, MICAL2, ZDHHC18, ENPP1, RBM28, HECTD1, TMEM165, IRF2BP2, SMIM14, HEXA-AS1, ZNF74, RECQL5, ATG12, ENSG00000269755,
SDC3, CHP1, ENSG00000240875, THAP5, UBE3B, PLA2G4F, ENSG00000260729, MRPS30-DT, DUSP1, DOK1, BCAP31, COL6A4P1, XNDC1N, DDX56, UBE2D2, EWSR1, ABCD4, AC008572.1, MANBAL, ABCB9, PINK1, AMDHD1, GABARAP, PHACTR2, ZAR1L,
PRODHLP, BBS10, CCDC25, TOP1, TTC17, MPP2, RNU6-194P, CNTNAP2, RAPGEF3, ENSG00000262660, SCLT1, YTHDF3, RHEB, SLC33A1, RHNO1, SMCR8, CD27-AS1, SKAP2, WDR35, NAGK, TMSB15B, USP2-AS1, AL392046.1, LOC101929566, OSTM1,
PPP1R13L, BBLN, ENSG00000272657, AC009812.1, ENSG00000258568, PITPNC1, DMAC2L, PALM2AKAP2, UBE3C, TBL1X, ALPK2, USP46-DT, STX16, UBE2W, AHSA2P, RPS18P3, POLR2H, AK2, TDG, GPR157, JMJD4, ARL6IP4, MIR4664, SPR, TEX30,
ABHD3, GTPBP2, APBA1, LOC100128052, ENSG00000236172, TACC1, POPDC1-AS1, RGS9BP, MFF, ENSG00000263846, CAMK2D, TXNDC15, NCOR1, PANK2, NKTR, PHF20L1, TMEM154, TTC21B, KCNQ1OT1, MZF1, FRMD4B, PDPK1, SMG1P3, ZNF574, AC087164.1,
ZDHHC8BP, ENSG00000279840, IGF1R, ENSG00000261423, GAREM1, LOC124902568, ENSG00000273299, CLN6, ENSG00000183663, MAPRE1, RNF34, NABP2, RPL13A, PEX3, PCNT, PPM1K, ZFP69, GINS3, GPD1L, SHLD3, ENSG00000259316, TM2D3, PCDH10, ENSG00000274086, PDE7A,
RP1, CPEB1-AS1, RGMB, SLCO4A1-AS1, TENT4A, TPRA1, SLC25A32, SLC22A23, GFPT2, CAD, NFKB2, GLS2, NAGPA, TAF10, CD101-AS1, COMMD3-BMI1, ENSG00000261220, DCAF10, ENSG00000226803, ENSG00000272933, RUVBL1, ENSG00000281010, CAPNS1, ITGA9-AS1, PEX11G,
VPS16, EZH1, DOHH, TAL1, MIR4787, LCMT1, PXMP2, MSMO1, MTMR9, TP53BP2, ADAM15, MAN1B1, CDKN1C, LINC03014, DMXL2, CYP51A1-AS1, REEP4, MIR4449, B3GALNT2, GNPDA1, BFAR, CXXC4, IBA57, CAMK2N1, C10orf90,
IST1, AC022144.1, ENSG00000268163, IGFLR1, TTC4, RGS19, TRAPPC13, FEN1, ARFIP2, SNRNP27, DUSP14, ATG2B, CDK18, SCG5, MAST2, FBXO15, ACSL4, SOD2, ENSG00000233643, DTX3L, FRG1HP, SETD9, PAN2, MC1R, RFX5,
PPP1R3G, SMAGP, ZC3H11A, ENSG00000234142, SAXO5, PIF1, ASAH1, AC068724.1, AEN, ENSG00000269139, YES1, ATP5MF-PTCD1, SUGP2, AC114956.3, ENSG00000227845, RASAL2, AP000911.1, TBC1D1, ARID5A, CALU, ENSG00000259363, OXCT1, RXYLT1, AL161669.3, CYP1A1,
CD44, LRRC59, CELSR3, OSGEPL1-AS1, AC007250.1, ZNF248, CDK5, ARID1B, ENSG00000233203, PTOV1, ENSG00000248503, ENSG00000251015, PIEZO2, CEP43, ENSG00000260927, SERF2, CYB5B, ENSG00000282278, ERN1, NUP98, MZT2B, LINC02028, CCDC86, SNRNP35, RPRD1B,
TCF12, TRIM14, ILDR2, KAT6B, RTN4RL2, DCTD, ENSG00000270299, NAMPT-AS1, BICDL1, ANKRD18B, LOC105369147, ZNF335, ASPH, XPO6, B3GAT3, HSPA6, KISS1R, RALGDS, ARPC5L, CDKN2AIP, TMA7, ADM, H2AC25, NPRL3, MEX3C,
INO80E, CCDC163, AC020910.5, ENSG00000267334, ITGB3BP, PPEF1, B4GALT1, HCN2, AC010336.1, ZXDC, LNCATV, RNF149, COPS7A, MIR4482, AC145285.3, RPS4XP4, RFC2, SHC2, MEST, LOC124901355, VPS4B, FTCDNL1, AC142472.1, SND1, ENSG00000249898,
LOC101928450, FANCI, GPATCH4, EFCAB12, AKAP7, ENSG00000223473, NAP1L5, CRELD1, HHAT, ENSG00000238287, PPARD, ZC2HC1C, RAD23B, PEX2, DLC1, TDP1, ROBO3, PTPRJ, SPRYD7, PUS1, NR4A2, SPIDR, CBX1, ENSG00000250644, NAA50,
HAUS4, ENSG00000255835, PRICKLE3, B4GAT1-DT, CENPM, GOT1-DT, PLPP2, GAD1, ACY1, RFC1, ZNF487, COMMD8, IQCK, AC009403.2, SACK1A, SYP, AC034102.3, AKR1E2, RNF207, UBA5, NSMCE1, ENSG00000273025, IRAK4, COSMOC, SLC30A6,
TRMT61A, ABL1, ENSG00000242759, LYSMD4, ENSG00000237517, TOB1-AS1, TCF4, ZFAND1, CCDC122, EHMT2, PGAP4, ATP7B, ENSG00000283208, CHD1L, GPALPP1, ACTN1, DONSON, PLIN1, CLYBL, CEBPG, NDUFB6, MTMR4, TRPM8, CPT2, INKA2,
GTPBP1, FCER1G, DNMBP, DPP3, AP005432.2, HEIH, HDGFL2, DZIP1, AC001226.1, PACSIN2, UIMC1, MINCR, AL451085.1, TYRO3, AL596094.1, PRKAR1A, ARHGAP22, FGD5-AS1, SIGMAR1, PHF10, AL645941.1, RPL4, RUBCNL, AC130343.2, CSPP1,
EDIL3-DT, TTC12-DT, MFSD12, NPM2, ASXL2, TENT5B, PARN, COASY, PLCB2, ACAA1, C22orf46P, LYPD5, ENSG00000269019, PDP1, ALG1, CCDC137, SMIM7, NUDT16L2P, MAP4K1, CNNM4, BLOC1S1, OBSCN, DRC4, PNMA8A, TMEM39B,
TCTN1, SESTD1, MANF, PROCR, SLC1A4, KLHDC8B, NCR1, DIMT1, ENSG00000280194, UFD1-AS1, ENSG00000269026, SLC27A1, CDK4, BIRC3, MVK, CNOT1, TSPAN4, LINGO1, AZI2, MIR193A, ASTE1, ACAD9, PMP22, MARS2, RSU1,
CLDN12, SSBP1, ENSG00000229334, FOXM1, TMEM106B, ACBD5, CEP68, LNC-LBCS, ENSG00000283189, SIK2, CCDC38, DCAF13, HOXD1, IL17RA, CFAP57, PRR7, CPSF6, TMEM52, AC005332.1, METTL4, ZNF780A, CROCCP2, SRRM3, GOLIM4, TONSL,
MAPK6, RASL11B, SETDB1, OPLAH, RABIF, MPI, MCM3AP-AS1, LOC124900193, ENSG00000275674, LINC02731, MAP1A, ANO7, JADE2, PDGFA-DT, DYNC2I2, NIPSNAP3B, SLC60A2, ENSG00000258311, FBXO31, KLF7, GATAD2A, LINC03052, CCDC169, PLEKHJ1, MDH1,
PIGB, PPIL2, TNFAIP3, NDUFB8, BRCA2, SLC41A2, FASTK, MAP2K3, UVRAG, ZNHIT1, RPS27A, DDX42, SFI1, LINC02613, PMS1, COG6, MGLL, BEND3, ANKRD37, TMEM108, TNXB, CD58, SKOR1-AS1, RBM4, B3GNT3,
ZBED6, ENSG00000235848, PIAS1, WDR47, SERGEF, ENSG00000245904, GTF2E1, DCTN4, CSNK2A2, AC048341.2, TBC1D12, POLD2, TAF2, ACER2, LETM1, NUAK2, SMC5, FAM76A, PAM, TRAIP, P4HA2, KANSL3, MRPL3, ENSG00000283515, ENSG00000151611,
ENY2, SUZ12, LUC7L2, AP003068.3, UBOX5, ENSG00000254010, CALM1, ESYT2, TJP1, ENSG00000223745, AFDN, TRABD-AS1, ENSG00000235189, UBC, LYRM9, STAG3, KATNA1, ENSG00000268744, TREX1, ALG10, GPATCH8, GABBR1, XAF1, EVI5, PKD2L2,
PFKP, FAM162A, IFRD2, EIF3J, COX10-DT, ENSG00000226987, PRSS21, SPNS1, ODC1, TRIM2, UBXN2A, PLEKHA5, AC120024.1, WDR4, GPR108, CDKN1A, GPT2, BCL9, TKT, ZNF584, CLDND2, PLEKHF2, TRIP10, ELOVL6, ADCY7,
DNM1P46, ANLN, TMEM191A, ENSG00000282413, STAT1, CBX4, PRPF4, BBS9, LUZP1, ENO1, FAM131B, TIGD7, AC005520.5, AC110285.5, SPATA33, PTTG1IP, C2CD3, SLC38A9, FOCAD-AS1, RPL36, AL158211.3, PAX8, SGMS2, ZNF879, SLC16A1,
CCDC107, PKP2, ENSG00000247317, SLC7A6, KIF3A, AGTRAP, KLHL42, IPO11, SLC20A1, UBTF, MGRN1, ENSG00000259899, RCHY1, CDK13, NFKBIA, LAGE3, LINC02015, HCN3, ENSG00000251396, FAM120B, AMPD3, PAIP2, TCIRG1, SLC12A2, UBE2Q1,
DNLZ, H2BC26, ART5, CCDC102A, GDAP1, LTAP1, CENPBD1P, TSNARE1, RNF128, LENG8-AS1, RPP38, AGPS-DT, INSM2, ATP6V0B, SLC39A13-AS1, CFTR, DFFA, RIN1, SERPINB6, EBPL, SEC61B, ZNF32, AC022364.1, DERL2, TULP4,
PIGBOS1, RNU2-17P, TUBG1, PITHD1, EFNB2, DUSP6, MYADM, POGLUT3, ENSG00000272896, BATF2, RTKN, PPP3CC, ZNF594-DT, LINC02521, TMCO4, WDR13, ETS1, LINC01756, HLTF, GAK, CHDH, MED21, AP000547.3, POLE3, LOC100422497,
TRAPPC12, C8orf82, INTS7, LINC03065, RGS5, LINC00898, EEF1G, ENSG00000280852, TEX10, ZNF33A, ZDHHC7, TMEM232, TRMT112, SDAD1, TOP1MT, KIF20B, DZANK1, MIPOL1, SLC35D4, MXI1, RSPH14, POLK, UMPS, RDM1P5, AGK-DT,
PKNOX1, PASK, SPAG7, DUSP5, AL020994.1, HESX1, PPP1R3C, DUSP13B, AC012485.1, WIZ, SPRED2, ENSG00000226419, TDRD3, TARS1, SLC27A4, PARK7, CFAP20, PPP6R2, ENSG00000280129, HSD11B1L, INTS6, LAMB3, MTIF2, TMEM169, DIP2A,
MYRIP, PGLS-DT, ZNF563, STPG1, JUNB, C3orf62, PFN4, USP15, RNF103-CHMP3, TGOLN2, GPS2, RNU5E-4P, GRPEL1, MAFA, ZNF778, CAPN15, SEC61A2, SLC9A5, ENSG00000223799, EEF1B2, RPP25, ENSG00000159216, NMRAL1, THAP6, ENSG00000254552,
BMP1, TOM1L1, RRS1, LINC01607, NUDT9, TSC1, DIS3L-AS1, GPR19, ENSG00000279901, LSM5, RBM14-RBM4, RAB39A, TREX2, SYNGR3, MFAP1, NUDT4, PHF20, ZNF630, H1-9P, ENSG00000225914, EARS2, C10orf95-AS1, ETNK1, FGF22, ERI2,
BTBD3, CD247, TRAF3IP2-AS1, PLA2G4E-AS1, SPART-AS1, HIRIP3, ERAL1, GRB2, ELOVL2-AS1, ISG15, PYGO2, RABL6, ENSG00000233672, CEP85, RPL26, C9orf85, MRPS6, MNS1, AL353708.1, MRPL15, EEF1AKMT3, BTG3, WDSUB1, RNF138, VIM,
IREB2, AMOTL2, RWDD2B, AC134043.2, ATPAF2, DTX4, NLGN4X, REXO5, ENSG00000225981, MRPL40, ENSG00000279212, CAPRIN2, EXOSC8, TBX20, ST3GAL5, ENO3, POLR3B, ENSG00000217801, MRPL28, OCEL1, PUS7L, LY75, ZNF710, MICOS13, MAPK12,
SMUG1, GTPBP4, CASTOR1, ENSG00000282682, NLRP14, PBK, DBI, KLHL12, COQ8A, EDEM3, N4BP2, MIR219A2HG, ABCA15P, CENPX, ZNF418, MBD4, AC003101.2, SLC33A2, CHFR, CHST10, LINC01558, CHRM3, ENSG00000270332, RPL22, PC,
RYK, DCPS, TMEM185B, TRAF5, MBLAC1, AL589935.1, ENSG00000257800, SKIDA1, C1orf216, NFIA, RNF145, TSLIG1, USHBP1, DUSP19, ATPSCKMT, CCHCR1, AC100793.2, DNAAF4, G2E3, TMEM107, SLC25A46, ENSG00000267530, ENSG00000258571, VEPH1, CKLF,
MIRLET7I, GLE1, ENSG00000269646, PLEKHA2, Z99572.1, TELO2, RGS2, DDX5, ZBTB10, PTGES2-DT, MIR5091, STK40, NSUN2, EIF4EBP3, NPL, NAA10, PMF1, NEK9, AC008763.1, RBM15, NR3C2, C2orf76, ENSG00000265008, ZNF786, ZNF143,
GARNL3, DUSP23, TRNT1, MYBL1, KAZALD1-DT, H4C1, LOC105375589, TUBGCP5, VPS29, COPB2, DLD, DPH5-DT, UBE2V1, UNC45A, ALAS1, ENSG00000271991, MAP4K1-AS1, LOC124900246, SLC37A4, Z93930.2, AC005342.1, SLC25A5-AS1, SMG8, SOX9-AS1, ASH2L,
NCK1, G3BP2, MALAT1, PBRM1, GIMAP2, ENSG00000279605, NONO, AP001160.3, SLC34A1, INSIG1, MEPCE, POLR2L, UBL4A, AC093512.1, TBC1D13, DPY19L2P2, MIR4259, NMNAT2, LMF1, TRMO, ITPKC, SALL4P3, RNA5S17, ZFYVE27, LOC124907725,
EAF2, TAF7, APBB3, SYPL1, EXOSC9, AGFG2, AC073957.1, RGS12, MRPL43, XXYLT1, COA3, ENSG00000226200, ZSCAN5A, TSPAN5, SDF4, ETFRF1, SLC12A2-DT, BSG, GGT7, SRSF10, TUT4, LOC105369728, IFT46, GPR156, TSPAN14,
RBFA, ENSG00000283563, AC012560.1, B4GAT1, PURA, PIGW, FLII, CREM, EFNA1, SRP68, ENSG00000253633, AZIN1, ENSG00000268790, SH3BP2, CPT1A, MCC, CDC34, SPIRE1, CHRNA5, ENSG00000244167, MPLKIP, C11orf98P3, SUGT1P4-STRA6LP-CCDC180, FAR1, JOSD1,
RCCD1, LMNB1-DT, RNLS, DVL2, PTDSS1, HAUS5, BCR, ENSG00000230084, ADGRG1, AMACR, THEMIS2, EGLN3, FAM217B, TKFC, PRKACA, MIF4GD-DT, NDUFC2-KCTD14, TRIM9, FBXL12, AHR, YTHDF2, VMA21, Z82244.2, NIBAN1, ITPRIP,
DLL1, RLF, KIFC3, C5orf63, SLC39A14, PARP1, GCK, ADNP, PLD6, LRRC8D, RNU7-1, SLC35A4, NUP50-DT, MMP25, TBX6, RILP, NUDT8, GDNF, CHKA, PHYKPL, LRRK2, INGX, MROH6, ENSG00000186301, MARCHF8,
MORC3, SLC19A1, GRAMD4, ZIK1, ZNF2, SGF29, WNT2B, LINC01270, DNAJA2-DT, STAT4-AS1, IGSF9, USP3-AS1, SPTY2D1, POFUT4, SPIN1, HSPH1, ANKZF1, EPHX2, RNF40, UBE2Q2P1, YDJC, ZFYVE9, CDC37, ENSG00000283635, ZNF747,
NDUFB2-AS1, MIR6790, CTSB, NBEAL2, UBE2G2, CFAP418, HEY1, LINC00906, ABHD14B, AL353593.1, GALK1, CANX, ENSG00000273155, PPIE, YIPF6, PAXBP1, DDX31, ENSG00000258658, UBE2D4, AAAS, SLC2A8, TSR1, AP3S1, BCAR3, RBM33,
RUSF1, CORO7-PAM16, LRRC37A5P, SSU72, TBPL1, MRPL45, LINC02391, ANAPC1, ARMC1, NUP153, CDC25B, AC008875.1, ENSG00000234177, FAM174A-DT, GBX2, DHCR7, AC093152.1, SPMIP6, PGBD4, MYLK3, ENSG00000234233, SMAP1, CPM, MHENCR, TLCD3B,
TRIP12, EFNA4, HIRA, ACP1, AC112220.2, GSDMD, NT5M, SFT2D2, CCDC28A, EP400P1, SANBR, GPRC5C, HSPA4L, FAM24B, EXD1, MIR3944, CISD2, TNNT1, ENSG00000269054, RNF175, WFIKKN1, KPNA2, LPP, WDR54, ZNF649-AS1,
ALKBH5, DRAM1, THBS3-AS1, SOCS5, PRKAR1B-AS1, CTDSP1, BCAT1, VPS26B, AL137071.1, ZNF311, MEX3D, ENSG00000268222, APC, ZMYND8, NOP58, APPL1, C8orf88, TMEM79, SDHD, WDCP, CAPN10, IDH3B, AC131235.3, FBXO44, ENSG00000274647,
TAS2R6P, VDAC1, AL118522.1, PIGX, DACT3-AS1, PARD6A, SS18, POLD1, ANXA4, AARD, CDKN2C, PROCA1, MBOAT1, DPP9, DCHS2, YPEL3-DT, ERGIC3, WTAP, AL160291.1, NDC80, DRG2, RCAN1, DLGAP1-AS3, GPR137, TSKU-AS1,
ENSG00000228015, KPNA4, KRCC1, ENSG00000141858, ENSG00000224888, SLC12A9, GOLGA4, ENSG00000268465, PDSS2, AC099313.1, AC015631.1, POLR1G, ABCA17P, TLCD4, RHPN2, LIPT1, INO80, ENSG00000273179, UBB, PRKAG1, LACTB2, ENSG00000267905, PACSIN1, CIB1, TBCD,
VPS11, STRN, ABHD17B, AC112907.1, ZNF281, NME6, RBAKDN, ENSG00000239552, BICD1, DIRAS1, OAT, NUDT15, PCDH7, NT5DC1, GPAT4, FRG1-DT, LINC01124, LINC02098, SNX3, TDRKH, MIF, GTF3A, CCDC43, NRDC, AC008972.1,
COQ10B, MAPK13, TNFRSF21, ARMCX5-GPRASP2, PCGF2, NCOA7, TNKS2, NAP1L1, SLC68A1, AC010913.1, RNF139, C8orf58, CALR, AVPI1, ENSG00000204434, ATP6AP1, CAND2, ZNF184, B2M, WHR1, RUBCN, CCDC112, KLHDC1, TLR10, RAB3A,
ARFGAP3, ENSG00000262583
